Organism: Homo sapiens
Source: Harmonizome dataset Reactome Pathways 2014
Set type: pathway

Genes (32):
UHRF1 H2BC4 H2BC12 H2AB1 H3C15 H2BC21 H2BC12L H2BC14 H2BC11 DNMT3L H2BC5 H2BC9 H2AX H2BC1 H2AC4 H3-3A H2BC13 DNMT3B H2AC6 DNMT3A H2AC14 H3C1 H2AZ1 H2BC15 H4C1
H2BC26 H2AC18 H2AC7 H2BC17 H2BC3 DNMT1 H2AC20

Set: DNA methylation
The covalent transfer of a methyl group to either N-6 of adenine or C-5 or N-4 of cytosine. (Gene Ontology, GO_0006306)
Link: http://www.reactome.org/PathwayBrowser/#/R-HSA-5334118
